Organism: Mus musculus
Source: Gene Ontology annotations
Aspect: cellular component
Evidence codes: IBA biological aspect of ancestor; IDA direct assay; IEA electronic annotation; IMP mutant phenotype; ISO sequence orthology

Genes annotated directly (13):
- Septin14: part of, IBA
- Septin6: part of, IDA PMID:18809578; IBA; IEA; ISO
- Septin1: part of, IBA
- Septin7: part of, IDA PMID:18809578; IMP (part of helper T cell) PMID:22232702; IEA; IBA; 1 more
- Septin5: part of, IDA PMID:18809578; IBA; ISO; IEA
- Septin10: part of, IBA
- Septin2: part of, IDA PMID:18809578; IBA; IEA; ISO
- Septin3: part of, IDA PMID:18809578; IBA
- Septin12: part of, IBA; IEA; ISO
- Septin9: part of, IDA PMID:18809578; IBA; IEA; ISO
- Septin11: part of, IDA PMID:18809578; IBA; ISO
- Septin8: part of, IDA PMID:18809578; IBA
- Septin4: part of, IDA PMID:18809578; IBA; IEA; ISO

GO term: septin complex
A protein complex containing septins. Typically, these complexes contain multiple septins and are oligomeric.
Identifier: GO:0031105
Parent terms: is a protein-containing complex; part of cell cortex; part of septin cytoskeleton
